Organism: Homo sapiens
Source: miEAA, miRTarBase mature

microRNAs (42):
- hsa-miR-3120-5p
- hsa-miR-6512-3p
- hsa-miR-6514-3p
- hsa-miR-6834-3p
- hsa-miR-4684-5p
- hsa-miR-6729-5p
- hsa-miR-3612
- hsa-miR-6827-3p
- hsa-miR-616-5p
- hsa-miR-340-3p
- hsa-miR-372-5p
- hsa-miR-3672
- hsa-miR-4443
- hsa-miR-6515-5p
- hsa-miR-3613-3p
- hsa-miR-4797-5p
- hsa-miR-4486
- hsa-miR-6864-3p
- hsa-miR-665
- hsa-miR-4649-5p
- hsa-miR-92b-3p
- hsa-miR-4738-3p
- hsa-miR-759
- hsa-miR-7977
- hsa-miR-6720-5p
- hsa-miR-939-3p
- hsa-miR-5690
- hsa-miR-6888-3p
- hsa-miR-650
- hsa-miR-3156-5p
- hsa-miR-371b-5p
- hsa-miR-214-5p
- hsa-miR-3675-3p
- hsa-miR-6849-3p
- hsa-miR-371a-5p
- hsa-miR-661
- hsa-miR-6811-3p
- hsa-miR-5586-3p
- hsa-miR-1-3p
- hsa-miR-373-5p
- hsa-miR-3664-5p
- hsa-miR-873-3p

microRNA set: SPC24
